Postpartum Thyroiditis
Homo sapiens, Harmonizome dataset DisGeNET Gene-Disease Associations

Link: https://www.disgenet.org/browser/0/1/0/C0271815
Set type: disease
Association: gene-disease associations curated from genetic association studies
Measurement: genetic association by data aggregation from genome-wide association and other genetic association studies

Genes (11):
- TSHR (thyroid stimulating hormone receptor)
- SERPINA7 (serpin family A member 7)
- HLA-DOA (major histocompatibility complex, class II, DO alpha)
- PPT1 (palmitoyl-protein thioesterase 1)
- TPO (thyroid peroxidase)
- THRB (thyroid hormone receptor beta)
- PPP5C (protein phosphatase 5 catalytic subunit)
- PRL (prolactin)
- CFB (complement factor B)
- TAC1 (tachykinin precursor 1)
- CTLA4 (cytotoxic T-lymphocyte associated protein 4)
